Carcinoma, Small Cell
Homo sapiens, DisGeNET, all sources

UMLS: C0262584
Class: Neoplastic Process

Score 0.3 or more (9):
SMARCA4, TP53, CYP2A6, RB1, PYCARD, BIRC5, MTOR, NPPA, UGT1A1

Score 0.1 to 0.3 (2):
CDKN2A, KIT

Score below 0.1, mostly text-mined (174):
EGFR, PDGFRA, NKX2-1, H3P10, ERG, TTF1, CHGA, GSTM1, SMARCA2, SYP, TMPRSS2, AR, ASCL1, NCAM1, SMARCA1, CD274, CCND1, BCL2, ENO2, ERBB2, EZH2, KRAS, SOX2, NUTM1, ALK,
KLK3, AXL, CD44, CDX2, CHEK1, EWSR1, GRP, FOXA2, INSM1, STMN1, PAX5, POMC, PTEN, RPE65, AURKA, UVRAG, SCLC1, TP63, CKAP4, ABL1, ADA, AKT2, APC, STS, FOXL2,
BRAF, BSG, CALCA, CASP8, CAV1, CBR1, CCK, CDK4, CDKN1B, CEACAM5, CPB2, CLDN4, CREBBP, CTAG1B, CTNNB1, CYP1A1, CYP2D6, CYP2E1, DNMT3B, HBEGF, EGF, ETV4, FGFR1, FHIT, FSHR,
SFN, MSH6, FOXA1, HRAS, IFI27, IGF1R, IGFBP2, IL6, CXCL8, CXCR2, ISL1, KRT19, LGALS3, SMAD4, MAP2, MET, CD99, MLH1, MRC1, MSH2, MTHFR, MYB, MYCL, NFATC2, NOTCH2,
PAX3, PDCD1, PIGR, PIK3CA, PIK3CB, PIK3CD, PIK3CG, POU5F1, PPARG, PSMD9, RAF1, RET, RNASE3, RPL17, S100A9, SET, SKP2, SLC22A3, SMARCB1, SMARCC1, SNCA, SYK, TERT, TGFB1, TGFBR2,
TGM2, THBD, THRA, TLE1, SCGB1A1, VIM, ARID1A, NAPSA, FEZ1, SPATA2, RAD50, CDK2AP2, ZNRD2, IGF2BP3, DCTN6, SUB1, RIPK3, RPP14, RASSF1, CIC, SATB2, DICER1, SMUG1, EML4, LAMTOR2,
TMED7, SF3B6, KRT20, BCOR, FBXW7, RHBDF2, LIN28A, ING5, DNER, MUC16, SFXN1, IL23R, CTAG1A, TICAM2, LIAT1, YBX3P1, MIR148B, POU5F1P3, POU5F1P4, TMED7-TICAM2, RPL17-C18orf32, LOC110806263, H3P8, H3P23
